# neuroendocrine cell differentiation

Organism: Xenopus laevis
Source: Gene Ontology annotations
Aspect: biological process
Evidence codes: ISS sequence or structural similarity

The process in which a relatively unspecialized cell acquires specialized structural and/or functional features of a neuroendocrine cell. A neuroendocrine cell is a cell that receives input form a neuron which controls the secretion of an endocrine substance.

Genes annotated directly (1):
- wnt11b.L (wingless-type MMTV integration site family, member 11B L homeolog): acts upstream of or within, ISS

Identifier: GO:0061101
Parent terms: is a neuron differentiation; is a neuroepithelial cell differentiation
